Relations of Homo sapiens SPAG8 in MSigDB transcription factor motif sets, through Pathway Commons

SPAG8 has its expression controlled by ELK1; ESRRA; FOXA1; FOXO4; MAZ; MEIS1.